# glucocorticoid biosynthetic process

Organism: Homo sapiens
Source: Harmonizome dataset GO Biological Process Annotations 2015
Set type: biological process

The chemical reactions and pathways resulting in the formation of glucocorticoids, hormonal C21 corticosteroids synthesized from cholesterol. (Gene Ontology, GO_0006704)

Genes (10):
- CYP11B2 (cytochrome P450 family 11 subfamily B member 2)
- CYP17A1 (cytochrome P450 family 17 subfamily A member 1)
- HSD3B2 (hydroxy-delta-5-steroid dehydrogenase, 3 beta- and steroid delta-isomerase 2)
- HSD11B1 (hydroxysteroid 11-beta dehydrogenase 1)
- HSD3B1 (hydroxy-delta-5-steroid dehydrogenase, 3 beta- and steroid delta-isomerase 1)
- CRH (corticotropin releasing hormone)
- CYP11B1 (cytochrome P450 family 11 subfamily B member 1)
- CYP21A2 (cytochrome P450 family 21 subfamily A member 2)
- CACNA1H (calcium voltage-gated channel subunit alpha1 H)
- HSD11B2 (hydroxysteroid 11-beta dehydrogenase 2)

Link: http://amigo.geneontology.org/amigo/term/GO:0006704
